# mitochondrial L-carnitine shuttle

Organism: Homo sapiens
Source: Biocyc, Enrichment Map gene sets

Genes (5):
- CPT1A (carnitine palmitoyltransferase 1A)
- CPT1B (carnitine palmitoyltransferase 1B)
- CPT1C (carnitine palmitoyltransferase 1C)
- CPT2 (carnitine palmitoyltransferase 2)
- SLC25A20 (solute carrier family 25 member 20)

Identifier: PWY-6111
